Organism: Homo sapiens
Source: miEAA, NPInter mature

microRNAs (1):
- hsa-miR-106a-3p

microRNA set: AC008592.5
